# polynucleotide 5'-phosphatase activity

Organism: Xenopus tropicalis
Source: Gene Ontology annotations
Aspect: molecular function
Evidence codes: IBA biological aspect of ancestor

Catalysis of the reaction: a 5'-phosphopolynucleotide + H2O = a polynucleotide + phosphate.

Genes annotated directly (2):
- dusp11.2 (dual specificity phosphatase 11 (RNA/RNP complex 1-interacting), gene 2): enables, IBA
- dusp11 (dual specificity phosphatase 11): enables, IBA

Further genes annotated to more specific terms (2):
- rngtt (RNA guanylyltransferase and 5'-phosphatase)
- dxo (decapping exoribonuclease)

Identifier: GO:0004651
Parent terms: is a phosphatase activity
Child terms with annotated genes: mRNA 5'-diphosphatase activity (1); mRNA 5'-triphosphate monophosphatase activity (1)
